COR-L23
Homo sapiens, Harmonizome dataset Sanger Dependency Map Cancer Cell Line Proteomics

cell line derived from Non-Small Cell Lung Carcinoma Metastasis (Cell Model Passports, SIDM00512)

Link: https://cellmodelpassports.sanger.ac.uk/passports/SIDM00512
Set type: cell line
Association: gene-cell line associations by differential expression of genes across cell lines
Measurement: protein expression by mass spectrometry

Higher abundance (99):
- AAAS (aladin WD repeat nucleoporin)
- ACSL4 (acyl-CoA synthetase long chain family member 4)
- ACSL5 (acyl-CoA synthetase long chain family member 5)
- ADPGK (ADP dependent glucokinase)
- ANKS1B (ankyrin repeat and sterile alpha motif domain containing 1B)
- ARL6IP1 (ARL6 interacting reticulophagy regulator 1)
- BLOC1S3 (biogenesis of lysosomal organelles complex 1 subunit 3)
- BOP1 (BOP1 ribosomal biogenesis factor)
- BZW1 (basic leucine zipper and W2 domains 1)
- CLPX (caseinolytic mitochondrial matrix peptidase chaperone subunit X)
- CPM (carboxypeptidase M)
- CTSC (cathepsin C)
- DDX10 (DEAD-box helicase 10)
- DDX41 (DEAD-box helicase 41)
- DDX47 (DEAD-box helicase 47)
- DHODH (dihydroorotate dehydrogenase (quinone))
- ERC2 (ELKS/RAB6-interacting/CAST family member 2)
- ESF1 (ESF1 nucleolar pre-rRNA processing protein)
- EXOSC2 (exosome component 2)
- EXOSC4 (exosome component 4)
- EXOSC9 (exosome component 9)
- FBL (fibrillarin rRNA 2'-O-methyltransferase)
- FDFT1 (farnesyl-diphosphate farnesyltransferase 1)
- FOXRED1 (FAD dependent oxidoreductase domain containing 1)
- FUT8 (fucosyltransferase 8)
- GPT2 (glutamic--pyruvic transaminase 2)
- GTPBP4 (GTP binding protein 4)
- HEATR1 (HEAT repeat containing 1)
- HM13 (histocompatibility minor 13)
- HMOX2 (heme oxygenase 2)
- HNRNPH2 (heterogeneous nuclear ribonucleoprotein H2)
- HPDL (4-hydroxyphenylpyruvate dioxygenase like)
- HSD17B10 (hydroxysteroid 17-beta dehydrogenase 10)
- HSD17B12 (hydroxysteroid 17-beta dehydrogenase 12)
- IMP4 (IMP U3 small nucleolar ribonucleoprotein 4)
- KLHL7 (kelch like family member 7)
- LOC105375028 (uncharacterized LOC105375028)
- LPCAT1 (lysophosphatidylcholine acyltransferase 1)
- LPCAT4 (lysophosphatidylcholine acyltransferase 4)
- MGME1 (mitochondrial genome maintenance exonuclease 1)
- MRPL11 (mitochondrial ribosomal protein L11)
- MRPL15 (mitochondrial ribosomal protein L15)
- MRPL19 (mitochondrial ribosomal protein L19)
- MRPL22 (mitochondrial ribosomal protein L22)
- MRPL27 (mitochondrial ribosomal protein L27)
- MRPL30 (mitochondrial ribosomal protein L30)
- MRPL37 (mitochondrial ribosomal protein L37)
- MRPL45 (mitochondrial ribosomal protein L45)
- MRPL46 (mitochondrial ribosomal protein L46)
- MRPL47 (mitochondrial ribosomal protein L47)
- MRPL48 (mitochondrial ribosomal protein L48)
- MRPL9 (mitochondrial ribosomal protein L9)
- MRPS17 (mitochondrial ribosomal protein S17)
- MRPS30 (mitochondrial ribosomal protein S30)
- MRPS34 (mitochondrial ribosomal protein S34)
- MTCH2 (mitochondrial carrier 2)
- NAT10 (N-acetyltransferase 10)
- NCLN (nicalin)
- NKRF (NFKB repressing factor)
- NLE1 (notchless homolog 1)
- NOC4L (nucleolar complex associated 4 homolog)
- NOL11 (nucleolar protein 11)
- NOP14 (NOP14 nucleolar protein)
- NOP56 (NOP56 ribonucleoprotein)
- NPM1 (nucleophosmin 1)
- NSDHL (NAD(P) dependent 3-beta-hydroxysteroid dehydrogenase NSDHL)
- OSBPL8 (oxysterol binding protein like 8)
- OXA1L (OXA1L mitochondrial inner membrane insertase)
- PC (pyruvate carboxylase)
- PES1 (pescadillo ribosomal biogenesis factor 1)
- PINX1 (PIN2 (TERF1) interacting telomerase inhibitor 1)
- PLPP6 (phospholipid phosphatase 6)
- POLR1E (RNA polymerase I subunit E)
- POMT2 (protein O-mannosyltransferase 2)
- PPTC7 (protein phosphatase targeting COQ7)
- PRKAR2B (protein kinase cAMP-dependent type II regulatory subunit beta)
- PTPMT1 (protein tyrosine phosphatase mitochondrial 1)
- PUS1 (pseudouridine synthase 1)
- RRP1 (ribosomal RNA processing 1)
- RRP9 (ribosomal RNA processing 9, U3 small nucleolar RNA binding protein)
- RSL1D1 (ribosomal L1 domain containing 1)
- RUNX1 (RUNX family transcription factor 1)
- SLC25A5 (solute carrier family 25 member 5)
- SOAT1 (sterol O-acyltransferase 1)
- SPCS3 (signal peptidase complex subunit 3)
- SRPRB (SRP receptor subunit beta)
- TFRC (transferrin receptor)
- TIMM10B (translocase of inner mitochondrial membrane 10B)
- TMEM126B (transmembrane protein 126B)
- TMEM33 (transmembrane protein 33)
- TOMM22 (translocase of outer mitochondrial membrane 22)
- TOMM40 (translocase of outer mitochondrial membrane 40)
- TOP1 (DNA topoisomerase I)
- TRAP1 (TNF receptor associated protein 1)
- TRMT10C (tRNA methyltransferase 10C, mitochondrial RNase P subunit)
- TUFM (Tu translation elongation factor, mitochondrial)
- USP7 (ubiquitin specific peptidase 7)
- WDR12 (WD repeat domain 12)
- ZNF362 (zinc finger protein 362)

Lower abundance (100):
- ACAP1 (ArfGAP with coiled-coil, ankyrin repeat and PH domains 1)
- ACTG1P22 (actin gamma 1 pseudogene 22)
- ACYP1 (acylphosphatase 1)
- ARFGAP3 (ARF GTPase activating protein 3)
- ATL1 (atlastin GTPase 1)
- B4GALT7 (beta-1,4-galactosyltransferase 7)
- BAK1 (BCL2 antagonist/killer 1)
- BAP1 (BRCA1 associated deubiquitinase 1)
- BIRC6 (baculoviral IAP repeat containing 6)
- BNIP3L (BCL2 interacting protein 3 like)
- C11orf68 (chromosome 11 open reading frame 68)
- C12orf57 (chromosome 12 open reading frame 57)
- C19orf47 (chromosome 19 open reading frame 47)
- C3 (complement C3)
- CCDC97 (coiled-coil domain containing 97)
- CCNYL1 (cyclin Y like 1)
- CCP110 (centriolar coiled-coil protein 110)
- CDC50B (cell division cycle 50 P4-ATPase accessory subunit B)
- CENPP (centromere protein P)
- CEP350 (centrosomal protein 350)
- CLASP2 (cytoplasmic linker associated protein 2)
- CLK2 (CDC like kinase 2)
- CORO2A (coronin 2A)
- COX11 (cytochrome c oxidase copper chaperone COX11)
- CRTC2 (CREB regulated transcription coactivator 2)
- CTU2 (cytosolic thiouridylase subunit 2)
- DBH (dopamine beta-hydroxylase)
- DDAH2 (DDAH family member 2, ADMA-independent)
- DEPTOR (DEP domain containing MTOR interacting protein)
- DNMT3A (DNA methyltransferase 3 alpha)
- EHHADH (enoyl-CoA hydratase and 3-hydroxyacyl CoA dehydrogenase)
- EIF1AX (eukaryotic translation initiation factor 1A X-linked)
- EIF2B2 (eukaryotic translation initiation factor 2B subunit beta)
- EXOC8 (exocyst complex component 8)
- FAM114A2 (family with sequence similarity 114 member A2)
- FARP1 (FERM, ARH/RhoGEF and pleckstrin domain protein 1)
- FARP2 (FERM, ARH/RhoGEF and pleckstrin domain protein 2)
- FOCAD (focadhesin)
- FRA1C (fragile site, aphidicolin type, common, fra(1)(p31.2))
- GALNS (galactosamine (N-acetyl)-6-sulfatase)
- GCLM (glutamate-cysteine ligase modifier subunit)
- GGPS1 (geranylgeranyl diphosphate synthase 1)
- GPC1 (glypican 1)
- GSTP1 (glutathione S-transferase pi 1)
- HAGH (hydroxyacylglutathione hydrolase)
- HAT1 (histone acetyltransferase 1)
- HDAC3 (histone deacetylase 3)
- HDDC2 (HD domain containing 2)
- IFI16 (interferon gamma inducible protein 16)
- IFIT1 (interferon induced protein with tetratricopeptide repeats 1)
- L1TD1 (LINE1 type transposase domain containing 1)
- LOC101060177
- MAGEB1 (MAGE family member B1)
- MIER1 (MIER1 transcriptional regulator)
- MSTO1 (misato mitochondrial distribution and morphology regulator 1)
- MTNAP1 (mitochondrial nucleoid associated protein 1)
- NAALAD2 (N-acetylated alpha-linked acidic dipeptidase 2)
- NCDN (neurochondrin)
- NPAT (nuclear protein, coactivator of histone transcription)
- NR2C2 (nuclear receptor subfamily 2 group C member 2)
- NUDT2 (nudix hydrolase 2)
- P2RX4 (purinergic receptor P2X 4)
- PEG3 (paternally expressed 3)
- PHGDH (phosphoglycerate dehydrogenase)
- PHPT1 (phosphohistidine phosphatase 1)
- PLD2 (phospholipase D2)
- PLEKHM1 (pleckstrin homology and RUN domain containing M1)
- PPM1B (protein phosphatase, Mg2+/Mn2+ dependent 1B)
- PPP1R21 (protein phosphatase 1 regulatory subunit 21)
- PRR14 (proline rich 14)
- RAB2B (RAB2B, member RAS oncogene family)
- RAB3A (RAB3A, member RAS oncogene family)
- RABEP2 (rabaptin, RAB GTPase binding effector protein 2)
- RGS19 (regulator of G protein signaling 19)
- RPP25L (ribonuclease P/MRP subunit p25 like)
- SBNO1 (strawberry notch homolog 1)
- SDHB (succinate dehydrogenase complex iron sulfur subunit B)
- SEPHS2 (selenophosphate synthetase 2)
- SNAPIN (SNAP associated protein)
- SPC24 (SPC24 component of NDC80 kinetochore complex)
- SPECC1 (sperm antigen with calponin homology and coiled-coil domains 1)
- STAG1 (STAG1 cohesin complex component)
- STIM2 (stromal interaction molecule 2)
- TAOK3 (TAO kinase 3)
- TIPRL (TOR signaling pathway regulator)
- TP53BP2 (tumor protein p53 binding protein 2)
- TRIM26 (tripartite motif containing 26)
- TSHZ2 (teashirt zinc finger homeobox 2)
- TTC38 (tetratricopeptide repeat domain 38)
- TUT1 (terminal uridylyl transferase 1, U6 snRNA-specific)
- UPF2 (UPF2 regulator of nonsense mediated mRNA decay)
- UPF3B (UPF3B regulator of nonsense mediated mRNA decay)
- USP1 (ubiquitin specific peptidase 1)
- USP3 (ubiquitin specific peptidase 3)
- VPS36 (vacuolar protein sorting 36 homolog)
- YTHDC2 (YTH N6-methyladenosine RNA binding protein C2)
- ZKSCAN2 (zinc finger with KRAB and SCAN domains 2)
- ZNF629 (zinc finger protein 629)
- ZNHIT3 (zinc finger HIT-type containing 3)
- ZWINT (ZW10 interacting kinetochore protein)
